basolateral amygdaloid nucleus, posterior part
Mus musculus (genes given as human orthologs), Harmonizome dataset Allen Brain Atlas Adult Mouse Brain Tissue Gene Expression Profiles

Set type: tissue
Association: gene-tissue associations by differential expression of gene across tissues
Measurement: gene expression by in situ hybridization

High expression (481):
KCNU1, THBS3, SLC1A1, ZNF830, TFDP1, DIO3, ACP7, SNRNP27, MPST, ATP6V1A, ASCC2, GABRA2, EIF2AK3, TNNI3K, SNX12, PIF1, ROR1, LYPD1, ULBP1, TCEAL5, PRR3, ILF2, EFNA1, OCRL, PCDH19,
B3GNT4, PTPRC, ARHGEF28, CCN3, FBXL6, LMAN2L, CBL, SLC35A4, EPB42, TEX10, KCTD4, KCTD6, TNR, NR2F1, SLC17A4, CEP55, HOOK1, SCML4, HIPK4, COMMD4, FBF1, LIPN, TBC1D13, ZNF502, ABHD17C,
CPD, L2HGDH, CRNKL1, SLC52A2, DYNLL1, SHTN1, GINS3, EFL1, ACVR2A, QTRT1, PTPRU, KIF23, A1CF, TBX20, LRRC41, NXNL1, CCDC148, CYB5B, RPH3AL, XPO7, RSF1, ZXDC, USP46, HSBP1, MZB1,
STK38, MACROD2, NIFK, VSTM2B, FBXO16, TBC1D19, EIF4EBP2, MATN2, RAB24, MARCHF6, COL20A1, FAT1, MEAF6, NFYB, MBLAC2, ACP3, NKAIN2, CDKN2A, ALCAM, NUPR2, XPOT, NKAP, TARM1, CD68, NTRK3,
HDAC4, SPG11, MAPK7, ENTREP2, PXDN, UBIAD1, ZNF395, FEM1A, PLPBP, ZDHHC7, FLOT1, CBR4, PRPF39, LDAF1, PTP4A2, KCNG1, MXD4, CPNE2, PODNL1, CFAP53, CYP8B1, ACTG1, SLC9A2, THY1, ABCE1,
PTX3, SLTM, LRRN4CL, APOM, CPNE6, THRA, UNC13B, ZFP92, MED22, NRAS, PCNX1, ZNF706, RAP2A, MPDZ, C12orf57, RTP4, TAF9, TPM3, SLC39A1, USP10, TMEM138, PARD3B, XRCC6, CALML4, SYN2,
AASDH, XKR4, CFAP251, CSRNP2, LAMB3, ETFBKMT, CHCHD6, LTN1, PSMD3, GMIP, MYCL, JAZF1, WT1, HSH2D, CHMP2B, PKM, GTF2H4, MBTD1, CNIH3, COL7A1, SLC9A4, PRELID3B, RPL22, IFT38, URI1,
PTPRK, ESYT2, NEO1, STOM, SMPD4, CYP4A11, FGR, GRHL1, GRP, YME1L1, CHRD, PTPRG, BCL2L2, ZEB2, PRKCI, CLK2, POLD4, PLCZ1, IZUMO3, SIGLEC10, RPUSD1, UIMC1, PSPH, GSTK1, APH1A,
ARFGAP3, NPPC, HDAC1, PLSCR3, FBXO46, LPAR3, PLA2G15, PYY, EIF2B2, MAMSTR, LRRC45, RHBDD1, PDK1, UNC5A, ABCA8, AFF3, SLC24A3, SLC4A10, STRA8, TBC1D12, SUGCT, AMPH, CFAP276, VN1R4, OTULINL,
ASTN1, ARL8B, DR1, ANAPC16, SMO, SIDT1, TRAF1, SH3BP1, SPINK8, TMEM247, MATR3, FSTL3, MED24, UBE2Q1, TRPM8, TRPC4AP, LCMT1, ZDHHC6, ONECUT2, AK5, ELFN2, RNASE6, DENND1A, PTRH2, SLIT3,
RNF2, PDCD4, IFT22, SERPINA6, POLR3H, SLC22A14, CEP20, LPCAT3, TCTN3, ZNF560, GAPDHS, MED23, NECTIN4, STKLD1, THYN1, LARS1, SLC31A1, DDOST, ATP6V1F, IL27, DDAH2, PTBP3, GARIN5A, INTS13, SYCE3,
RSPO2, N4BP2L2, SNU13, PTPN6, RPS6KB1, GARIN1B, CZIB, EFTUD2, ZNF316, RAB43, AMMECR1L, FAM149B1, RCOR1, ANKRA2, AMZ1, MPV17, METRNL, NSMCE3, CPT1C, SLC30A3, SSR3, PLAUR, ZNF474, PPP1R9A, NFU1,
TRIM45, KLHL41, ADNP, WDR13, IRF2BP1, PPP1R15B, GDF5, FSD2, EDAR, PRELID2, HTR3A, GALC, MAPK8IP2, DCAF7, ANKEF1, CWC25, LACTB, TRARG1, PPP4R3B, HPCAL4, SLC2A10, SLK, GLO1, ZCCHC3, MINDY2,
ACTN4, SBDS, TAF11, PSRC1, CXCR5, SPON1, CLBA1, SDCCAG8, CELSR2, B4GALNT3, PCSK9, EFNB1, IP6K1, PDZD11, FIBCD1, ZC3H14, ZDHHC21, SLC75A1, C6orf141, ZNF697, PIBF1, URB1, MPHOSPH6, HNRNPUL2, DUSP18,
PLA2G2C, DPH7, MMD, ACSS3, EID1, TECPR2, RBM10, BKGD, VPS54, DNAJC8, F7, LGI1, CS, PPFIA2, LY6H, NDEL1, RMND5B, HOXD4, SNCA, ODAD3, DHDH, BLCAP, PLPPR1, ATP6V1G2, RPS6KA2,
SLC22A25, SNX10, EXOSC6, CFAP36, SERTM1, ASH1L, CBY3, ISG20L2, GGH, BRPF3, NEUROG2, WRAP53, BRD7, C8orf34, SAMD7, MACIR, FANCG, EXOC7, LMO7, HACE1, POMK, LOC728637, CCHCR1, CREB3, NSG2,
SHPK, NSUN6, PEA15, RASAL1, C5, CCNT1, TXNDC15, PCK2, CCDC169, FOXN2, ZNF280B, TAOK1, LUZP2, ELK1, SFTPA1, AP3D1, DOCK4, RAI1, FBXO6, SLC68A1, HSPA1L, FBXL16, LOC100130301, PRSS38, RXRG,
TRPC5, PAPSS2, STXBP5, MIS18BP1, SOCS2, HDAC2, NEURL1B, LHFPL1, COLGALT1, FKBP14, CAMK1G, ZNF446, CADM1, PRRC1, GPRIN1, ARHGEF5, SH3PXD2A, CCNY, C11orf97, PNMA2, TPP1, GALK2, DHX30, ERP27, API5,
ARPC5, TSNAX, PEAK1, MMADHC, LLGL2, TP53I11, POLR2A, DPP10, RBM15B, PFKL, TMEM237, ACVR1C, SLC25A44, MVP, NAT14, PRSS16, ADGRA2, OAZ3, GLOD4, DDX54, NXT1, CHKA, CRACR2A, KRI1, ABCG8,
FYCO1, IKZF3, DYRK2, CPLX4, GMEB1, HYCC1

Low expression (643):
LDLRAD3, LOC102723903, AMDHD1, MUL1, GRHL2, ZC4H2, RPE65, MICB, HIVEP1, TSLIG2, BSND, TMX3, SLC12A3, DEPTOR, PLEKHG1, BCL6B, FZD1, RBM48, TMEM52, SERPINF1, NOG, SCGN, PACSIN2, DCX, LIPM,
CLDN12, FAM162B, MYF5, SLC35E2B, PRDX1, TVP23A, MGST2, CSF2RA, LIPF, SULT6B1, PLCXD2, UAP1, UTF1, GOLPH3L, MCPH1, ITPR3, SLAIN2, ZNF182, CHRNE, RAD51C, ADAMTS10, CASQ2, UBXN2A, SCRN2, PAQR7,
TST, ITGA3, RIPPLY2, MOB3B, GP2, PTGFR, NOP10, GIMAP1-GIMAP5, KLK6, DNAJC5B, PLAAT1, INCENP, PAPPA2, C20orf173, MSANTD3, NIPSNAP2, DRAXIN, CRYGN, SEC24C, STK24, KIRREL2, SERPINB2, AKAP12, LRRC3C, IMPDH1,
CCDC185, PACSIN3, PIR, PTGDS, PRND, RBM27, RNF8, PMP22, FAM169A, UPK1B, PEX13, ART3, COL11A2, LCT, TTPA, PARP10, TRIM31, SLC38A2, PRPSAP2, CYP27A1, CITED1, LGI3, PLIN5, LOC100129924, SPATA3,
EMC8, GSR, CATSPERD, ZNF276, FAM170B, RASIP1, CD3G, GLRA1, TMEM185B, ADGRE5, PLA2G4A, TCF7L1, NFATC1, EPB41L3, AWAT2, CYB5D1, PSMG2, PHACTR4, ANXA4, DLST, LHFPL6, SLC23A2, LMOD2, ZBTB7A, FASTKD3,
ZNF296, GALNT12, COASY, PLD1, CD14, CAMK2G, MRPL1, KCNJ8, KLF15, ZNF358, GOLGB1, ASF1A, HOXB2, NR1H2, TRIM68, FAM163A, GJB1, CD109, CCDC184, SLC39A13, C11orf52, FGF18, MS4A7, ITFG2, TSHB,
PIP4P2, CLDN22, PLIN4, ABCA12, TSPAN12, CDH12, HOXA10, TPRA1, FBXO3, TNNT1, ZIC5, SPSB2, PLP2, FABP1, RELB, DIP2B, EVA1A, SENP5, STK33, GRIP2, TIMP1, MMP3, TSTD2, MIEF2, TBX2,
PIP5KL1, SHCBP1, NHEJ1, SMIM3, ABHD10, SMU1, UROD, PGLYRP2, IRAK3, ADAT2, FAM209B, EFHD1, KRTCAP3, DNAJC27, TMEM89, RIMOC1, C20orf141, IRF7, SLC39A2, CASP9, SMC1A, PPY, OASL, GAREM2, CACNA2D2,
ZNF444, CST8, AQP7, SCNM1, RNF13, NUDT4, RBMX2, KCNIP4, MXD3, TRIP6, EEF1AKMT2, HCN4, ASGR2, FBXO17, ARHGEF10L, ING1, AFAP1, COX7B, INTS9, GBE1, APEH, FUT9, ADSS1, MARVELD3, BEND5,
MRPL13, TNFSF13B, TCHP, ADAMTSL3, CLEC5A, BMX, RAB13, ANXA5, CPEB2, SLC39A14, LINGO4, AMIGO1, SALL4, RASL12, OR10J5, CYP2R1, APBB1, IL10RA, APLN, DLX5, CD93, FABP12, SEMA5B, GPR37L1, DNAJC19,
CTSV, PCDHB8, CNTN6, ZNF598, SEMA4C, TAS2R4, RAB5C, CHCHD3, EPYC, REG1A, PROCR, GATA2, TMEM250, HPSE, C6orf120, DENND4B, PLA2G2D, IL4I1, AKAP10, HHAT, GLRA4, BOK, MGP, SYT15, MTM1,
KIF13A, PLCB4, LOC101928991, PKP3, MRPL24, MS4A3, ZNF827, CMPK2, HK2, PKNOX1, SCUBE2, FKBP9, METRN, DUSP3, MKRN3, PGM3, MARK4, INPP5A, ARRDC2, H3C15, AUH, NCOA4, SLC26A3, ACSL3, EEF2,
SUFU, MRGPRG, ZKSCAN5, TTF2, HUS1, GJC3, NMRAL1, NTN4, RCAN2, RIN2, SNX19, SPMIP5, SLC9A8, COL11A1, JUP, FBXO32, LGMN, GABRG3, NT5C3A, ITGB1, SESTD1, RND2, PLOD1, FBXO5, C6orf118,
SCN4B, CHRNA3, GNGT1, BARX1, LONP2, SLC6A13, PLD5, KCTD8, CCN2, KIF5A, AIFM1, LEPROTL1, GPR75, SRPRB, PAPOLB, TSN, MBIP, TMEM151B, MRGPRX1, NTAQ1, EIF5, DNAAF9, FNBP1, GEM, PRDM9,
ADGRF5, TMEM106A, ZBTB5, SEMA7A, LILRB4, OR10V1, CHMP4C, TMCC3, C1QL4, PCYT2, ENPEP, TM9SF4, KNTC1, DENND5B, ALPK2, FAM20C, PDCD6IP, CHGB, ISL1, GLUL, PTGER1, TTLL12, SMC6, CCR6, SLU7,
LGSN, B3GAT3, SAT1, HIGD1C, SNAPIN, RTL8C, LY6G6C, GULP1, CXCL3, MEIS3, PPP2R1A, ESYT1, NKAIN3, SLC16A8, PKP4, CRLF2, ZNF778, GNB3, OR10Q1, PTAR1, PANX2, IGSF3, C14orf39, GRHPR, MAP4K2,
HIP1R, MUM1, ABHD4, TRMT11, CACNA1S, TCAF2, PTGDR2, DDX17, BEAN1, SLC20A2, MARCHF8, AVIL, SEC24A, ZNF251, AVPI1, GPR141, SNRPD1, TMC7, VWCE, SUV39H2, CHGA, ADAMTSL5, PHF5A, VWA5A, SEPTIN7,
USF3, ELOVL1, NSMAF, PALS2, CBX8, NOP9, SORD, LBX1, RPH3A, TMEM192, ZNF558, VWA8, FAM78B, CARNS1, TCERG1L, TOMM40, PEX7, HAUS4, C6orf136, OR52H1, PSMB6, SUCLG1, EHD2, CORO6, SHOX2,
KCNH8, ARHGEF15, GPR139, CTLA4, RGMB, PPP1R14D, GPHB5, RIPK2, TLCD3B, CLDN7, NAA30, TBC1D23, HVCN1, COLEC12, PKN2, SLC25A3, POLR3G, GCH1, KLHL25, ERMP1, DECR1, GOLPH3, NOVA1, ACSM4, FANCC,
NPHS1, GABRA6, MIER1, MASP2, CAPN2, HEPACAM, UBASH3A, UPK2, NBAS, FNIP2, SACK1D, IQSEC3, PROM2, SLC8A3, UFSP2, MB21D2, OR1L8, BEST1, PRRX2, LRRC20, UBE2U, PCDHB16, ACYP2, LRP2BP, SPINT4,
ELMOD1, MICAL3, ZSCAN5B, TSPAN8, KBTBD3, SFR1, KLHL9, ZDHHC16, KLK14, NR1D2, HORMAD1, PPP4C, CDK1, BRF2, EFR3B, CCDC61, ITGB3BP, UCK2, DDAH1, ERMARD, RFT1, MCM8, DGKI, RELA, IQCF1,
ACTR5, UFC1, SIAH1, ADGB, SPSB1, ASPNAT, PIRT, MOK, COXFA4L2, PSAT1, MAP3K6, NHERF1, THNSL1, SUSD1, MITD1, ALDH9A1, CDR2L, EIF4EBP1, MYC, RTL8B, CDH20, KLHL1, FADS6, FBXO31, PDE12,
EPAS1, CHCHD10, MAPT, FNDC5, OPALIN, GMEB2, RETN, DNMBP, FKBP7, GLI3, P2RY10, ITGAX, GSX1, ZNF521, G6PD, PPIP5K2, PLCD1, OTOP3, ATXN1, PPHLN1, DDT, ZFHX4, SFXN5, PELO, PPEF1,
EXOC2, CELA1, RGS7, SMARCD2, WNK1, RAD9A, ZCRB1, MOSMO, COXFA4L3, APLP2, OXA1L, PLCL1, TDRD1, DDX59, ACBD3, ZSWIM2, RASSF4, RINT1, CLUH, TCF21, CD164L2, HOXD12, CTRL, CREB3L1, GGCT,
HCK, CACNA2D3, HES3, GEMIN7, RANGAP1, YIPF1, NUDCD2, ZNF726, ITIH3, PSMB1, LPAR1, NKAIN4, FRMD4B, AVL9, MARCHF1, SERPINB1, VWF, RASA4, ADAM23, ZNF566, SLC7A7, NHERF2, SOX15, PAQR8, HAUS1,
CD300A, KCTD20, CARMIL1, CLIC4, MISO1, HAL, DDIT3, YIPF7, UBE2V2, ATP1A4, WBP2NL, LRIG3, LPAR6, PLA2G2E, DNMT3B, MTRFR, CDCA4, CHAT
